Organism: Gallus gallus
Source: Gene Ontology annotations
Aspect: biological process
Evidence codes: IEA electronic annotation

Genes annotated directly: involved in, IEA (6):
NOTCH1, JAG1, YTHDF2, HES1, HNRNPU, ZFP36L2

Further genes annotated to more specific terms (5):
HSPA9 NFE2L2 PRICKLE1 REST TCF15

GO term: negative regulation of stem cell differentiation
Any process that stops, prevents or reduces the frequency, rate or extent of stem cell differentiation.
Identifier: GO:2000737
Parent terms: is a negative regulation of cell differentiation; is a regulation of stem cell differentiation
Regulates: negatively regulates stem cell differentiation
Child terms with annotated genes: negative regulation of cardioblast differentiation (1); negative regulation of hematopoietic stem cell differentiation (3); negative regulation of mesenchymal stem cell differentiation (1)
